profilin binding (GO:0005522)
Mus musculus, miEAA, GO Annotations indirect mature

microRNAs (48):
- mmu-let-7b-5p
- mmu-miR-1187
- mmu-miR-1198-5p
- mmu-miR-136-5p
- mmu-miR-184-3p
- mmu-miR-1943-5p
- mmu-miR-1b-5p
- mmu-miR-21a-5p
- mmu-miR-223-3p
- mmu-miR-24-3p
- mmu-miR-26a-5p
- mmu-miR-297b-3p
- mmu-miR-324-3p
- mmu-miR-335-3p
- mmu-miR-340-5p
- mmu-miR-34b-5p
- mmu-miR-362-5p
- mmu-miR-466a-3p
- mmu-miR-466a-5p
- mmu-miR-466b-3p
- mmu-miR-466c-3p
- mmu-miR-466d-3p
- mmu-miR-466d-5p
- mmu-miR-466e-3p
- mmu-miR-466e-5p
- mmu-miR-466f-3p
- mmu-miR-466i-5p
- mmu-miR-466k
- mmu-miR-466l-5p
- mmu-miR-466m-3p
- mmu-miR-466n-5p
- mmu-miR-466o-3p
- mmu-miR-466p-3p
- mmu-miR-466p-5p
- mmu-miR-466q
- mmu-miR-467f
- mmu-miR-467g
- mmu-miR-5104
- mmu-miR-511-3p
- mmu-miR-5125
- mmu-miR-590-5p
- mmu-miR-669c-3p
- mmu-miR-672-3p
- mmu-miR-7042-5p
- mmu-miR-7229-3p
- mmu-miR-758-3p
- mmu-miR-7b-5p
- mmu-miR-883a-5p
